Organism: Homo sapiens
Source: Harmonizome dataset CTD Gene-Chemical Interactions
Set type: chemical
Association: gene-chemical associations by manual literature curation
Measurement: association by literature curation

Genes (13):
IL22, ICAM1, AHR, CXCL8, CD86, IL2RA, CYP1A2, ITGAX, CYP1A1, STAT6, ARNT, UGT1A1, IL17A

Gene list: 6-formylindolo(3,2-b)carbazole
Link: http://ctdbase.org/detail.go?type=chem&acc=C111855
